Gene list: GOMF_ACTIN_FILAMENT_BINDING
Species: Mus musculus
Database: MSigDB 2026.2.Mm, GO molecular function
Description: actin filament binding
Exact source: GO:0051015

Members (213):
Abi3, Abi3bp, Abitram, Abl1, Ablim1, Ablim2, Ablim3, Actn1, Actn2, Actn3, Actn4, Actr2, Actr3, Add1, Add2, Add3, Adss1, Afdn, Aif1, Aif1l, Ajuba, Amotl2, Antxr1, Anxa8, Arhgap27,
Arpc1b, Arpc2, Arpc3, Arpc4, Arpc5, Avil, Bin1, Bloc1s6, Cacnb2, Camsap3, Capg, Capza1, Capza2, Capza3, Capzb, Cd2ap, Cdk5r1, Cfl1, Cfl2, Clasp2, Clmn, Cnn1, Cnn2, Cnn3, Coro1a,
Coro1b, Coro1c, Coro2a, Coro2b, Coro6, Coro7, Cotl1, Ctnna1, Ctnna2, Ctnna3, Ctnnal1, Cttn, Cyfip1, Dbn1, Dbnl, Dmtn, Dstn, Eef2, Efhd2, Egfr, Ehbp1, Ehbp1l1, Eps8l1, Eps8l2, Ermn,
Espn, Espnl, Ezr, Fermt1, Fermt2, Fgd4, Fhod1, Fhod3, Flii, Flna, Flnb, Flnc, Fmnl1, Fmnl2, Fmnl3, Fscn1, Fscn2, Fscn3, Gas2, Gas2l1, Gas2l2, Gas2l3, Gas7, Gjb6, Gsn,
Hcls1, Hip1, Hip1r, Iqgap1, Iqgap2, Iqgap3, Itprid2, Kbtbd13, Klhl17, Kptn, Lasp1, Lcp1, Lima1, Limd2, Luzp1, Macf1, Map1s, Marcks, Marcksl1, Micall1, Micall2, Misp, Mprip, Mtss1, Myh1,
Myh10, Myh11, Myh13, Myh14, Myh15, Myh2, Myh3, Myh4, Myh6, Myh7, Myh7b, Myh8, Myh9, Myl4, Myo10, Myo16, Myo18a, Myo18b, Myo1a, Myo1b, Myo1c, Myo1d, Myo1e, Myo3a, Myo6,
Myo7a, Myo9a, Myo9b, Neb, Nebl, Nexn, Nrap, Panx1, Phpt1, Pick1, Pknox2, Plec, Pls1, Pls3, Pof1b, Ppp1r9a, Ppp1r9b, Rcsd1, Samd14, Scin, Shroom1, Shroom2, Shroom3, Shroom4, Shtn1,
Sipa1l1, Slc6a4, Spta1, Sptan1, Sptb, Sptbn1, Sptbn2, Sptbn4, Sptbn5, Svil, Syne1, Syne3, Tagln2, Tagln3, Tln1, Tln2, Tmem201, Tnnc1, Tnni3, Tpm1, Tpm2, Tpm3, Tpm4, Triobp, Trpv4,
Ttn, Tulp1, Twf1, Twf2, Utrn, Vcl, Vil1, Vill, Vinac1, Vps16, Wdr1, Xirp1, Xirp2
